Organism: Homo sapiens
Source: Harmonizome dataset DGIdb Drug Targets 2026
Set type: drug
Association: protein-drug associations by data aggregation and curation
Measurement: association by data aggregation

Genes (9):
- MAPKAP1 (MAPK associated protein 1)
- DEPTOR (DEP domain containing MTOR interacting protein)
- RICTOR (RPTOR independent companion of MTOR complex 2)
- MLST8 (MTOR associated protein MLST8)
- AKT1S1 (AKT1 substrate 1)
- RPTOR (regulatory associated protein of MTOR complex 1)
- MTOR (mechanistic target of rapamycin kinase)
- PTEN (phosphatase and tensin homolog)
- PIK3CA (phosphatidylinositol-4,5-bisphosphate 3-kinase catalytic subunit alpha)

Gene list: OSI-027
Link: https://dgidb.org/results?searchType=drug&searchTerms=OSI-027
